Organism: Danio rerio
Source: Gene Ontology annotations
Aspect: molecular function
Evidence codes: IBA biological aspect of ancestor; IDA direct assay; IEA electronic annotation

Genes annotated directly (5):
- ano6 (anoctamin 6): enables, IBA
- kcnq3: enables, IEA
- gjd2b (gap junction protein delta 2b): enables, IDA PMID:15282192
- kcnq2b: enables, IEA
- kcnq2a: enables, IEA

Further genes annotated to more specific terms (149):
- kcnk1b (potassium two pore domain channel subfamily K member 1b)
- kcne4
- kcnf1b
- kcnv2b
- cngk (cyclic nucleotide-gated potassium channel)
- grin2ca (glutamate receptor, ionotropic, N-methyl D-aspartate 2Ca)
- kcnd2
- grin2db (glutamate ionotropic receptor NMDA type subunit 2D b)
- clcn6 (Cl-/H+ antiporter 6)
- cacng1b
- kcna1a
- cacna1ab
- cacna1c
- kcnj12a (potassium inwardly rectifying channel subfamily J member 12a)
- tmc2a (transmembrane channel-like 2a)
- kcnq4
- kcnj1a.1 (potassium inwardly rectifying channel subfamily J member 1a, tandem duplicate 1)
- grin3ba (glutamate ionotropic receptor NMDA type subunit 3B a)
- vdac3 (voltage-dependent anion channel 3)
- si:ch73-334d15.4 (si:ch73-334d15.4)
- cacnb1
- kcnj20 (potassium inwardly rectifying channel subfamily J member 20)
- cacnb3b
- kcnk20 (potassium channel, subfamily K, member 20)
- si:rp71-39b20.4 (si:rp71-39b20.4)
- kcnab2b
- kcng3
- hcn4l (hyperpolarization activated cyclic nucleotide-gated potassium channel 4l)
- kcnj10b (potassium inwardly rectifying channel subfamily J member 10b)
- kcnh1a
- cacng4b
- cacna1db
- cacna1sa
- snap25b (synaptosome associated protein 25b)
- kcnb1
- kcna10a
- kcnj12b (potassium inwardly rectifying channel subfamily J member 12b)
- kcnh3
- clcn1a
- kcnq5b
- kcnh4b
- cacna1fb
- kcna5
- kcnk3a (potassium two pore domain channel subfamily K member 3a)
- hcn1 (hyperpolarization activated cyclic nucleotide gated potassium channel 1)
- kcnb2b
- cacng8a
- kcnj3a (potassium inwardly rectifying channel subfamily J member 3a)
- cacng2b
- cacna1ia
- cachd1 (cache domain containing 1)
- cacnb3a
- clcn5a (Cl-/H+ antiporter 5a)
- kcnj3b (potassium inwardly rectifying channel subfamily J member 3b)
- hcn3 (hyperpolarization activated cyclic nucleotide gated potassium channel 3)
- cacna2d2b
- kcna7
- kcnab2a
- kcnj1a.4 (potassium inwardly rectifying channel subfamily J member 1a, tandem duplicate 4)
- kcnj19a (potassium inwardly rectifying channel subfamily J member 19a)
- cacna1fa
- kcnh2a
- kcnk9 (potassium two pore domain channel subfamily K member 9)
- cacna1ib
- clcn2b
- kcna3b
- grin2cb (glutamate ionotropic receptor NMDA type subunit 2C b)
- abcc9 (ATP binding cassette subfamily C member 9)
- cacna1bb
- pkd2 (polycystic kidney disease 2)
- kcnd1
- kcnj6 (potassium inwardly rectifying channel subfamily J member 6)
- grin2ab (glutamate ionotropic receptor NMDA type subunit 2A b)
- kcnh7a
- kcnh8
- kcnq5a
- kcnv2a
- hcnl1 (hyperpolarization activated cyclic nucleotide-gated potassium channel-like 1)
- kcnq1.1
- grin2aa (glutamate ionotropic receptor NMDA type subunit 2A a)
- kcnh1b
- kcnj2b (potassium inwardly rectifying channel subfamily J member 2b)
- cacna1aa
- kcnj14 (potassium inwardly rectifying channel subfamily J member 14)
- hcn2b (hyperpolarization activated cyclic nucleotide gated potassium and sodium channel 2b)
- kcng4a
- kcnc3b
- cacnb2b
- kcnj5 (potassium inwardly rectifying channel subfamily J member 5)
- cacna1ha
- kcnk10b (potassium two pore domain channel subfamily K member 10b)
- hvcn1 (hydrogen voltage gated channel 1)
- kcna2a
- kcnh7b (potassium channel, voltage gated eag related subfamily H, member 7b)
- cacna1da
- kcnj16a (potassium inwardly rectifying channel subfamily J member 16a)
- tmc2b (transmembrane channel-like 2b)
- kcnh2b
- kcnk12l (potassium channel, subfamily K, member 12 like)
- grin1b (glutamate ionotropic receptor NMDA type subunit 1b)
- cacng7a
- tmc1 (transmembrane channel-like 1)
- cacna1g
- kcna10b
- kcnj1a.6 (potassium inwardly rectifying channel subfamily J member 1a, tandem duplicate 6)
- grin1a (glutamate ionotropic receptor NMDA type subunit 1a)
- si:dkey-43k4.5 (si:dkey-43k4.5)
- grin2da (glutamate ionotropic receptor NMDA type subunit 2D a)
- kcnb2a
- kcnj10a (potassium inwardly rectifying channel subfamily J member 10a)
- cacna1ea
- kcnk6 (potassium two pore domain channel subfamily K member 6)
- kcnj19b (potassium inwardly rectifying channel subfamily J member 19b)
- gphra (golgi pH regulator A)
- grin2ba (glutamate ionotropic receptor NMDA type subunit 2B a)
- kcnk3b (potassium two pore domain channel subfamily K member 3b)
- kcnj4 (potassium inwardly rectifying channel subfamily J member 4)
- kcnd3
- kcnc1b
- kcnj1a.3 (potassium inwardly rectifying channel subfamily J member 1a, tandem duplicate 3)
- kcnab1b
- cacng8b
- snap25a (synaptosome associated protein 25a)
- kcng2
- grin2bb (glutamate ionotropic receptor NMDA type subunit 2B b)
- cacna1ba
- cacna2d3a
- cacnb2a
- kcnq1.2
- kcng4b
- kcna3a
- hcn4 (hyperpolarization activated cyclic nucleotide gated potassium channel 4)
- kcnc3a
- kcnj9 (potassium inwardly rectifying channel subfamily J member 9)
- kcnj15 (potassium inwardly rectifying channel subfamily J member 15)
- grin3bb (glutamate ionotropic receptor NMDA type subunit 3B b)
- kcna1b
- kcna2b
- kcnh5b
- kcnj1a.2 (potassium inwardly rectifying channel subfamily J member 1a, tandem duplicate 2)
- cacng6b
- cacna1hb
- grin3a (glutamate ionotropic receptor NMDA type subunit 3A)
- cacna1eb
- cacng5a
- kcna4
- cacng3b
- kcnab1a
- kcnv1

GO term: voltage-gated monoatomic ion channel activity
Enables the transmembrane transfer of an ion by a voltage-gated channel. An ion is an atom or group of atoms carrying an electric charge by virtue of having gained or lost one or more electrons. A voltage-gated channel is a channel whose open state is dependent on the voltage across the membrane in which it is embedded.
Identifier: GO:0005244
Synonyms: voltage gated ion channel activity; voltage-dependent ion channel activity
Parent terms: is a monoatomic ion channel activity; is a voltage-gated channel activity
Child terms with annotated genes: NMDA glutamate receptor activity (13); voltage-gated monoatomic anion channel activity (6); voltage-gated monoatomic cation channel activity (133)
